Organism: Homo sapiens
Source: Harmonizome dataset GDSC Cell Line Gene Expression Profiles
Set type: cell line
Association: gene-cell line associations by differential expression of gene across cell lines
Measurement: gene expression by microarray

High expression (250):
CTR9, GCN1, SNX5, GJA4, SRSF9, TRIM24, RAD51D, HOMER1, ANAPC5, TAOK3, GFOD1, CNNM1, RFC5, NLK, BIN2, GTPBP1, ZFX, PTGIR, RNF10, RAB35, GTF3C5, AMMECR1, MPL, DNMT3B, ZNF175,
GP6, PAK2, IFNB1, GP9, ANKRD27, NUP62, RNF34, MAFG, CIT, RHAG, BAG4, GMPR, AMHR2, GART, P2RY1, ANGPT1, ASH2L, PLAA, GFI1B, GATA1, SELP, PSPC1, WT1, ZBTB16, COIL,
HOXA6, KHDC4, TMED5, TCERG1, ACSM3, AVPR1A, SMC1A, ITGA2B, LYL1, XIST, PRKAB1, ANKRD55, CRISP3, MMRN1, TAF4, PRKAR2B, VASP, GP1BA, UBA2, FAF1, NR5A2, SH3BGRL, STAR, GMPS, RAB27B,
POLG2, HBD, NOC3L, AATF, SMNDC1, PLCH1, CEP83, ATP8A2, RSBN1, CD33, RABGGTB, KAT2A, PUS7L, HMGN5, TRPC6, DNAJC1, HAUS6, WNK1, SRPK1, RGS6, TAL1, PRKDC, RNF44, QTGAL, HRC,
ZMYND8, SIGLEC6, GAD1, CDT1, H2AC16, LMNB1, EIF2AK2, CLEC11A, IPO7, ZNF518A, PIK3CB, CD164, TM7SF3, MSN, LCP2, CHD1L, HSPA4L, PDE6G, ABHD3, EFHC2, TPP2, POP5, PGK2, ABCC4, STAT5A,
TPST2, NFE2, PRPF31, TPSAB1, PTPN7, UTP18, TBC1D12, ARHGAP6, RGS14, MINPP1, DEF6, LAT, PSMG1, DIAPH1, KAT7, GLRX2, EIF3M, MPP1, KLHL9, RUBCN, BMX, S100PBP, TM6SF1, HOXB9, CDK12,
PPIP5K2, METAP1, TYROBP, CAVIN2, NFYA, ZFPM2, ATP6V0A1, WSB2, RHOT1, NUP58, AHCTF1, LGALS9, RAP1A, DHX29, MLLT3, ETV6, GTPBP4, NUP54, RGS19, RGS10, RFC1, IQGAP2, PTGS1, ADAMTS3, HSPA14,
DISC1, ENG, TUBGCP3, SEC63, ZMYM2, TMC6, TBC1D15, NLE1, NAA40, HEPH, HOXA10, PRKCQ, HOXA11, IFI44, OAS3, JMJD6, CUTC, INTS12, ZNF143, SATB2, HNRNPR, RBM26, TBXA2R, MED13L, NDUFS4,
ATF1, FRAT2, PSTPIP2, ARRB1, STARD8, PLSCR1, HERC5, BUB1, CPOX, TRIM8, MYL4, KCNH2, RBM22, FCER1G, CKM, PPAT, ARHGAP11A, ZNF749, AARSD1, FKBP14, PAICS, C3AR1, LSM14A, CRISP2, TSPAN32,
STAP1, GPSM3, PRIM1, SLC27A6, BCL2L11, EIF3A, SMARCA2, FUBP1, HOXB5, SF3B3, ZNF84, TIAL1, EXOSC10, MRPS30, LST1, BLTP2, CASP8AP2, DR1, H1-3, RFPL3S, ANP32E, NMT2, PLCXD1, RSAD1, MCTP2

Low expression (436):
VOPP1, RCBTB1, TRIM13, RNPEP, RRAS2, TMEM134, BMPR2, NRP2, SPTAN1, PFN2, ROGDI, SH3BP4, EPB41L1, POU2F3, ABCA2, PPP2R3A, FAM120A, TECPR2, SMAD1, ZNF117, BRINP2, PITPNC1, TBC1D16, CD2BP2, MTCL1,
PCDH7, ARHGAP10, FKBP9, SEPTIN10, PTPRS, KLHDC2, PHLPP2, AACS, WFS1, LAMC1, XPA, DENND2B, SGPL1, ETNK2, KRT10, ARHGAP29, ITK, TGFBR3, SYNM, CGRRF1, FNDC3A, KPNA3, DIPK1A, ZNF432, COQ4,
HIP1R, SLCO1A2, MNX1, CRTC1, CRISPLD2, SLC22A5, PPARA, SLC25A1, RCBTB2, S100A6, PYGB, TNNC2, MPZL1, KRT3, CCL13, GNAT3, SERPINI2, ANXA2, SUGP1, SLC12A4, SLC6A4, GRIP2, GSTZ1, DYNC1H1, REEP5,
TMSB10, DNAJB5, COL1A1, SHMT1, HIGD1A, RHOB, ACSL3, PTPRN2, LGR4, TOM1L2, CALCA, NTRK2, OR3A3, MAPK8IP1, RABAC1, MPP3, ADCY3, AKAP13, PRAF2, YPEL1, VWA1, EMP2, ARPC5L, HCN4, EPHB3,
CALML5, ARMCX5, PTK7, ELOB, PLD2, MRFAP1L1, TPD52, CELSR2, SLC12A9, CLCNKB, SERPINB7, SLCO1C1, ZHX2, KCTD3, ATP6V1G1, IRS1, PARP3, ADAM18, PNPLA4, TRIM26, OR7C2, IFI30, HSF2BP, ZNF688, ITGAE,
COL16A1, GRB14, MT1F, RNF17, PCYOX1, ZNF91, DOHH, IL10, WNT2, PRKCE, FOLR3, AHNAK, ZNF239, NEDD4L, NSUN7, SH3GLB2, EVX1, B3GNT1, USH1C, DNAJC15, CKAP4, TUSC3, ANXA5, CTPS2, B4GALT7,
MYBL1, PTPA, CDC42EP4, UPP1, HECW1, TGFB3, MVB12B, DBI, ID3, TTLL5, TRIM2, ARHGAP26, PCSK2, MAPKAP1, TRPM2, CA12, ERO1A, RAB1A, L1TD1, RB1, PINK1, LARGE1, EGFL6, ATPAF2, ZFYVE9,
MYL10, LITAF, SCML1, STC2, MCF2L2, SYNE2, NANS, ISCA1, HTN1, PART1, USP9X, RORB, GPR173, AASS, UEVLD, STARD13, GOLM1, CNPY2, LMAN1L, PTGDR, GCH1, HTR3A, CASK, AKTIP, COL10A1,
PREX2, TJP1, DUSP9, IFFO1, KLF7, GDF9, EPAS1, ATF7IP2, RC3H2, NRSN2, S100A13, KCTD17, SOAT2, LSS, HTRA1, OVOL1, CSRP2, OAZ2, FN3K, BCL6, FOXN1, CBR1, MPRIP, ALKBH1, AP3S2,
B3GNT4, LRRK1, SHTN1, BCAS4, COXFA4L2, PTPRD, HEG1, LRP1, BRF1, NOL3, SNAPC2, LRRC61, TUBB2A, PTHLH, SLC31A1, GRAP, STC1, TRIM29, CCL25, PITPNA, CDC50B, GNB2, MCF2, CBR3, KLF6,
STK39, SEC61B, NAV2, OPRK1, PITX1, AP1G2, SLPI, CARD14, CD5L, NFIL3, FBXO4, ALAD, STXBP1, IKZF2, SRSF8, ACTG2, GML, SALL1, MC5R, PLXNB1, SHROOM2, ANXA2P2, ENPP1, SPINK5, BCAR3,
MYOG, KCNQ3, WFDC8, LARP6, ZBTB38, SOD3, TAC3, NUDT18, CACNG4, IDH3A, RNF126P1, CXCL5, HBA1, NEUROD6, CABYR, MUSK, TMEM43, CERK, HSPA2, XCR1, KIF5A, EPHA2, CLSTN1, GPR87, KIRREL1,
SORT1, OPN3, PAMR1, ITGA3, ADCY2, NEDD9, YWHAQ, GLYAT, KRT37, CDS2, NINJ1, ATP6V1D, TRAPPC12, CCDC92, KLF8, PGM1, CELA3A, LRP3, DGCR2, CCNP, PI4K2A, CYP2B7P, NXF2, MORC4, LRRC8E,
AJAP1, SETX, TPST1, SGCB, ASB7, TENM2, PLA2G2D, NELL1, CAPN2, ERC1, FLII, FAM234B, SMO, TUBB3, EEIG1, HFE, SLC6A5, ARL2BP, ASL, PLA1A, AGRP, CD8A, MYO6, CHRNA3, XPC,
PKP2, SOX9, DDR2, PLIN1, PARD3, TMEM185B, EXOC6B, RHBDF1, KLK1, RXRA, ROR1, GTF2IRD1, PRRX1, GPR107, TEX261, ARL4C, MTCP1, PIK3C2G, AVIL, TLE4, HIF1A, ROBO4, B3GALT5, RARG, CD38,
VCAN, RGSL1, COL6A3, DUSP26, PI3, KNL1, SLC35A2, ADGRL2, UBL5, SULF1, MYL2, ITGB8, FADS3, MAPRE3, DKK3, ANXA2P1, FZD4, CASZ1, HAGH, TBX3, KIR2DL2, TMOD2, LIF, TUFT1, CD59,
NPAS2, NAT2, CYP2C9, AMOT, TGM1, GPRASP1, TEX13A, SCNN1G, PVALB, MEIS3P1, FBXO21, TUSC2, TBC1D13, CBX7, RAB9BP1, TBC1D9, GAA, OSBPL10, RAB5A, TULP3, NAT8, KDELR3, ZDHHC11, ABLIM1, RHOQ,
ITSN1, POLR2J, ALPL, FGD1, NHERF4, CYP24A1, PEX11B, EMP1, NOTCH4, EPPK1, HIC1

Gene list: KMOE-2
disease: erythremia acute (Cell Line Ontology, CLO_0007114)
